Organism: Danio rerio
Source: Gene Ontology annotations
Aspect: biological process
Evidence codes: IMP mutant phenotype

Genes annotated directly (1):
- tapt1b (transmembrane anterior posterior transformation 1b): involved in, IMP PMID:26365339

Further genes annotated to more specific terms (4):
loxl2a, loxl2b, sox5, sox9a

GO term: positive regulation of cartilage development
Any process that increases the rate, frequency, or extent of cartilage development, the process whose specific outcome is the progression of the cartilage over time, from its formation to the mature structure. Cartilage is a connective tissue dominated by extracellular matrix containing collagen type II and large amounts of proteoglycan, particularly chondroitin sulfate.
Identifier: GO:0061036
Parent terms: is a positive regulation of developmental process; is a positive regulation of multicellular organismal process; is a regulation of cartilage development
Regulates: positively regulates cartilage development
Child terms with annotated genes: positive regulation of chondrocyte differentiation (4)
